microRNA set: plasma membrane raft assembly (GO:0044854)
Species: Homo sapiens
Database: miEAA, GO Annotations indirect mature

microRNAs (96):
hsa-miR-124-3p, hsa-miR-1250-3p, hsa-miR-125a-3p, hsa-miR-129-5p, hsa-miR-1290, hsa-miR-130b-5p, hsa-miR-1343-5p, hsa-miR-1468-3p, hsa-miR-150-5p, hsa-miR-153-5p, hsa-miR-182-5p, hsa-miR-186-3p, hsa-miR-203b-3p, hsa-miR-214-3p, hsa-miR-214-5p, hsa-miR-24-3p, hsa-miR-3119, hsa-miR-3127-3p, hsa-miR-3149, hsa-miR-3165, hsa-miR-3167, hsa-miR-3187-3p, hsa-miR-3202, hsa-miR-320a-3p, hsa-miR-3663-5p,
hsa-miR-3675-3p, hsa-miR-378a-5p, hsa-miR-383-3p, hsa-miR-3934-5p, hsa-miR-4284, hsa-miR-4434, hsa-miR-4435, hsa-miR-4516, hsa-miR-4531, hsa-miR-4533, hsa-miR-4635, hsa-miR-4640-3p, hsa-miR-4680-5p, hsa-miR-4684-5p, hsa-miR-4701-5p, hsa-miR-4753-3p, hsa-miR-4755-3p, hsa-miR-4768-5p, hsa-miR-4790-3p, hsa-miR-4802-3p, hsa-miR-484, hsa-miR-485-5p, hsa-miR-5004-3p, hsa-miR-501-3p, hsa-miR-502-3p,
hsa-miR-506-3p, hsa-miR-548ae-3p, hsa-miR-548ah-3p, hsa-miR-548aj-3p, hsa-miR-548aj-5p, hsa-miR-548am-3p, hsa-miR-548aq-3p, hsa-miR-548aw, hsa-miR-548c-3p, hsa-miR-548f-5p, hsa-miR-548g-5p, hsa-miR-548j-3p, hsa-miR-548s, hsa-miR-548x-3p, hsa-miR-548x-5p, hsa-miR-5693, hsa-miR-5703, hsa-miR-588, hsa-miR-6079, hsa-miR-6131, hsa-miR-640, hsa-miR-651-3p, hsa-miR-6514-3p, hsa-miR-6747-3p, hsa-miR-6756-3p,
hsa-miR-6759-3p, hsa-miR-6771-3p, hsa-miR-6790-3p, hsa-miR-6809-5p, hsa-miR-6811-3p, hsa-miR-6817-3p, hsa-miR-6821-3p, hsa-miR-6833-3p, hsa-miR-6847-3p, hsa-miR-6873-3p, hsa-miR-6880-5p, hsa-miR-7110-3p, hsa-miR-7158-3p, hsa-miR-764, hsa-miR-767-5p, hsa-miR-7850-5p, hsa-miR-7977, hsa-miR-8070, hsa-miR-8071, hsa-miR-876-5p, hsa-miR-939-5p
